Organism: Homo sapiens
Source: Harmonizome dataset GeneSigDB Published Gene Signatures
Set type: PubMedID
Association: gene-PubMedID associations by PubMedID of publication reporting gene signature
Measurement: association by data aggregation

Genes (65):
MET, ST7, GREB1, SIAH2, PPM1E, KLK11, SLC7A5, DEPTOR, ARMCX1, SERPINA3, SFXN3, RAP1A, OLFM1, IGSF1, YBX2, FHL1, TFF1, NRIP1, CAP2, MYBL1, CAPN2, SLC22A5, LGALS1, ALDOC, DST,
GLA, HMMR, SCD, PDZK1, FDFT1, TST, TFAP2C, EMP3, NAB2, CDV3, TIAM1, TPD52L1, RAPGEFL1, PRSS23, CAV1, CTSD, MAOA, MT2A, LPIN1, AMFR, PCP4, CLSTN2, NPY1R, SULF1, CRABP1,
MGP, ELOVL2, NT5C2, SOX3, ASS1, EGR3, CELSR2, DSCAM, RAB31, SLC39A8, RHOBTB3, ELOVL5, CXCL12, INSIG1, PRRX1

Gene set: 15831674-Table1
Study: PMID:15831674
Link: http://genesigdb.org/genesigdb/signaturedetail.jsp?signatureId=15831674-Table1
